Sirt7 (sirtuin 7)
Mus musculus, ChIP-Atlas target genes

Method: ChIP-seq peaks within 1 kb of the transcription start site, averaged over public experiments; at most 1,000 genes are listed

Genes ranked by mean peak score (8):
- Oasl1 (2'-5' oligoadenylate synthetase-like 1)
- Asmt (acetylserotonin O-methyltransferase)
- Sspn (sarcospan)
- Clcn4 (chloride channel, voltage-sensitive 4)
- Dux (double homeobox)
- Gm10406 (predicted gene 10406)
- Sfi1 (Sfi1 homolog, spindle assembly associated (yeast))
- Cdh1 (cadherin 1)
